microRNA set: regulation of establishment or maintenance of cell polarity (GO:0032878)
Species: Homo sapiens
Database: miEAA, GO Annotations indirect mature

microRNAs (96):
- hsa-miR-1247-3p
- hsa-miR-126-3p
- hsa-miR-1273h-5p
- hsa-miR-1285-3p
- hsa-miR-1293
- hsa-miR-1295b-5p
- hsa-miR-1324
- hsa-miR-149-3p
- hsa-miR-1538
- hsa-miR-186-5p
- hsa-miR-1909-3p
- hsa-miR-1912-3p
- hsa-miR-196a-5p
- hsa-miR-24-3p
- hsa-miR-30b-3p
- hsa-miR-30c-1-3p
- hsa-miR-30c-2-3p
- hsa-miR-3122
- hsa-miR-3165
- hsa-miR-3187-5p
- hsa-miR-3202
- hsa-miR-335-5p
- hsa-miR-3622b-5p
- hsa-miR-363-5p
- hsa-miR-3689a-3p
- hsa-miR-3689b-3p
- hsa-miR-3689c
- hsa-miR-383-3p
- hsa-miR-3913-5p
- hsa-miR-3929
- hsa-miR-3945
- hsa-miR-4253
- hsa-miR-4284
- hsa-miR-4446-3p
- hsa-miR-4477a
- hsa-miR-4478
- hsa-miR-4483
- hsa-miR-4492
- hsa-miR-4498
- hsa-miR-4505
- hsa-miR-450a-1-3p
- hsa-miR-4728-5p
- hsa-miR-4745-3p
- hsa-miR-4747-3p
- hsa-miR-4747-5p
- hsa-miR-485-5p
- hsa-miR-5001-5p
- hsa-miR-5008-5p
- hsa-miR-5189-5p
- hsa-miR-5196-5p
- hsa-miR-548ac
- hsa-miR-548ae-3p
- hsa-miR-548ah-3p
- hsa-miR-548aj-3p
- hsa-miR-548am-3p
- hsa-miR-548aq-3p
- hsa-miR-548bb-3p
- hsa-miR-548d-3p
- hsa-miR-548h-3p
- hsa-miR-548j-3p
- hsa-miR-548x-3p
- hsa-miR-548z
- hsa-miR-5582-3p
- hsa-miR-5787
- hsa-miR-612
- hsa-miR-6132
- hsa-miR-6134
- hsa-miR-6511b-5p
- hsa-miR-6513-5p
- hsa-miR-652-3p
- hsa-miR-665
- hsa-miR-6722-3p
- hsa-miR-6745
- hsa-miR-6748-5p
- hsa-miR-6756-5p
- hsa-miR-6766-5p
- hsa-miR-6769a-5p
- hsa-miR-6769b-5p
- hsa-miR-6779-5p
- hsa-miR-6780a-5p
- hsa-miR-6785-5p
- hsa-miR-6788-5p
- hsa-miR-6799-5p
- hsa-miR-6811-5p
- hsa-miR-6836-5p
- hsa-miR-6860
- hsa-miR-6862-5p
- hsa-miR-6883-5p
- hsa-miR-6884-5p
- hsa-miR-7106-5p
- hsa-miR-7160-5p
- hsa-miR-7162-3p
- hsa-miR-762
- hsa-miR-7854-3p
- hsa-miR-7977
- hsa-miR-887-5p
